Organism: Caenorhabditis elegans
Source: WormEnrichr library GO Biological Process GeneRIF
Set type: genes linked to the term through PubMed papers that mention both

Genes (27):
- cebp-1 (CCAAT/enhancer-binding protein homolog 1)
- agef-1 (SEC7 domain-containing protein)
- sys-1 (Beta-catenin homolog sys-1)
- pinn-1 (Peptidyl-prolyl cis-trans isomerase)
- dpy-26 (Condensin complex subunit dpy-26)
- mig-5 (Segment polarity protein dishevelled homolog mig-5)
- nhr-60 (Nuclear hormone receptor family member nhr-60)
- dpy-27 (Chromosome condensation protein dpy-27)
- arf-5 (ADP-ribosylation factor)
- gck-1 (Germinal center kinase 1;non-specific serine/threonine protein kinase)
- ccm-3 (Programmed cell death protein 10 homolog)
- unc-101 (AP-1 complex subunit mu-1-I;MHD domain-containing protein)
- let-23 (Receptor tyrosine-protein kinase let-23;receptor protein-tyrosine kinase)
- smcl-1 (Structural maintenance of chromosomes-like protein 1)
- dsh-2 (DiSHevelled related)
- cmk-1 (Calcium/calmodulin-dependent protein kinase type 1)
- slo-2 (RCK N-terminal domain-containing protein)
- egl-19 (Voltage-dependent L-type calcium channel subunit alpha)
- pmk-1 (Mitogen-activated protein kinase pmk-1)
- sydn-1 (Synaptic defective enhancer 1)
- unc-2 (Voltage-dependent calcium channel type A subunit alpha-1)
- slo-1 (BK channel;Calcium-activated potassium channel slo-1)
- dapk-1 (Death-associated protein kinase dapk-1;non-specific serine/threonine protein kinase)
- dpy-28 (Condensin complex subunit 1)
- lgl-1 (Lethal giant larvae homologue 2 domain-containing protein)
- zif-1 (Zinc finger-interacting factor 1)
- glr-1 (Glutamate receptor 1)

Set: negative regulation of cellular protein localization (GO:1903828)
